Organism: Homo sapiens
Source: Harmonizome dataset GAD Gene-Disease Associations
Set type: disease
Association: gene-disease associations curated from genetic association studies
Measurement: genetic association by data aggregation from genome-wide association and other genetic association studies

Genes (19):
- CCL5 (C-C motif chemokine ligand 5)
- CMA1 (chymase 1)
- EMSY (EMSY transcriptional repressor, BRCA2 interacting)
- FLG (filaggrin)
- IL12A (interleukin 12A)
- IL12B (interleukin 12B)
- IL12RB1 (interleukin 12 receptor subunit beta 1)
- IL12RB2 (interleukin 12 receptor subunit beta 2)
- IL13 (interleukin 13)
- IL18 (interleukin 18)
- IL4 (interleukin 4)
- IL4R (interleukin 4 receptor)
- IRF2 (interferon regulatory factor 2)
- MS4A2 (membrane spanning 4-domains A2)
- NOD1 (nucleotide binding oligomerization domain containing 1)
- PHF11 (PHD finger protein 11)
- SPINK5 (serine peptidase inhibitor Kazal type 5)
- TGFB1 (transforming growth factor beta 1)
- TLR2 (toll like receptor 2)

Gene set: atopic dermatitis
A dermatitis that is a chronically relapsing inflammatory allergic response located_in the skin that causes itching and flaking. (Human Disease Ontology, DOID_3310)
